# positive regulation of odontogenesis

Organism: Rattus norvegicus
Source: Gene Ontology annotations
Aspect: biological process
Evidence codes: IDA direct assay; IMP mutant phenotype; ISO sequence orthology; ISS sequence or structural similarity

Any process that activates or increases the frequency, rate or extent of the formation and development of a tooth or teeth.

Genes annotated directly (6):
- Msx1 (msh homeobox 1): involved in, ISO
- Edn1 (endothelin 1): involved in, IDA PMID:16843458
- Tgfb1 (transforming growth factor, beta 1): acts upstream of or within, ISO
- Cd34 (CD34 molecule): involved in, ISS; ISO
- Ednra (endothelin receptor type A): involved in, IMP PMID:16843458
- Bmp2 (bone morphogenetic protein 2): acts upstream of or within, ISO

Further genes annotated to more specific terms (4):
- Csf1 (colony stimulating factor 1)
- Mir875 (microRNA 875)
- Ngfr (nerve growth factor receptor)
- Prkcb (protein kinase C, beta)

Identifier: GO:0042482
Synonyms: positive regulation of tooth development; up regulation of odontogenesis; up-regulation of odontogenesis; upregulation of odontogenesis
Parent terms: is a regulation of odontogenesis; is a positive regulation of animal organ morphogenesis
Regulates: positively regulates odontogenesis
Child terms with annotated genes: positive regulation of odontogenesis of dentin-containing tooth (4)
